# Strawberry Nevus Of Skin

Organism: Homo sapiens
Source: Harmonizome dataset DisGeNET Gene-Disease Associations
Set type: disease
Association: gene-disease associations curated from genetic association studies
Measurement: genetic association by data aggregation from genome-wide association and other genetic association studies

Genes (98):
- ACE (angiotensin I converting enzyme)
- ADRB1 (adrenoceptor beta 1)
- ADRB2 (adrenoceptor beta 2)
- AFP (alpha fetoprotein)
- AGT (angiotensinogen)
- AGTR1 (angiotensin II receptor type 1)
- AKT1 (AKT serine/threonine kinase 1)
- AKT3 (AKT serine/threonine kinase 3)
- ANG (angiogenin)
- ANGPT1 (angiopoietin 1)
- ANGPT2 (angiopoietin 2)
- ANTXR1 (ANTXR cell adhesion molecule 1)
- ANXA6 (annexin A6)
- ARID1B (AT-rich interaction domain 1B)
- ARL6IP6 (ARF like GTPase 6 interacting protein 6)
- ASXL2 (ASXL transcriptional regulator 2)
- ATF4 (activating transcription factor 4)
- ATP6AP2 (ATPase H+ transporting accessory protein 2)
- ATP6V1A (ATPase H+ transporting V1 subunit A)
- C1GALT1C1 (C1GALT1 specific chaperone 1)
- CCL2 (C-C motif chemokine ligand 2)
- CD163 (CD163 molecule)
- CD274 (CD274 molecule)
- CD34 (CD34 molecule)
- CDKN1C (cyclin dependent kinase inhibitor 1C)
- CDKN2A (cyclin dependent kinase inhibitor 2A)
- CIB2 (calcium and integrin binding family member 2)
- CPA1 (carboxypeptidase A1)
- CREBBP (CREB binding lysine acetyltransferase)
- CTCF (CCCTC-binding factor)
- CTCFL (CCCTC-binding factor like)
- DIS3L2 (DIS3 like 3'-5' exoribonuclease 2)
- DLL4 (delta like canonical Notch ligand 4)
- DVL1 (dishevelled segment polarity protein 1)
- DVL3 (dishevelled segment polarity protein 3)
- ECSCR (endothelial cell surface expressed chemotaxis and apoptosis regulator)
- EIF4EBP1 (eukaryotic translation initiation factor 4E binding protein 1)
- EP300 (EP300 lysine acetyltransferase)
- ESR1 (estrogen receptor 1)
- FGFR1 (fibroblast growth factor receptor 1)
- FLT1 (fms related receptor tyrosine kinase 1)
- FLT4 (fms related receptor tyrosine kinase 4)
- FN1 (fibronectin 1)
- FOXO1 (forkhead box O1)
- FSHR (follicle stimulating hormone receptor)
- FZD2 (frizzled class receptor 2)
- GNAQ (G protein subunit alpha q)
- HIF1A (hypoxia inducible factor 1 subunit alpha)
- IFNG (interferon gamma)
- IGF2 (insulin like growth factor 2)
- IL6 (interleukin 6)
- JAG1 (jagged canonical Notch ligand 1)
- KDR (kinase insert domain receptor)
- KRAS (KRas proto-oncogene, GTPase)
- KRT20 (keratin 20)
- LIN28B (lin-28 RNA binding posttranscriptional regulator B)
- MAG (myelin associated glycoprotein)
- MAP3K3 (mitogen-activated protein kinase kinase kinase 3)
- MCL1 (MCL1 apoptosis regulator, BCL2 family member)
- MMP9 (matrix metallopeptidase 9)
- MS4A1 (membrane spanning 4-domains A1)
- MTOR (mechanistic target of rapamycin kinase)
- NDRG1 (N-myc downstream regulated 1)
- NOTCH3 (notch receptor 3)
- PAPLN (papilin, proteoglycan like sulfated glycoprotein)
- PDCD1 (programmed cell death 1)
- PDGFD (platelet derived growth factor D)
- PDGFRB (platelet derived growth factor receptor beta)
- PECAM1 (platelet and endothelial cell adhesion molecule 1)
- PIK3CA (phosphatidylinositol-4,5-bisphosphate 3-kinase catalytic subunit alpha)
- PIK3CB (phosphatidylinositol-4,5-bisphosphate 3-kinase catalytic subunit beta)
- PIK3CD (phosphatidylinositol-4,5-bisphosphate 3-kinase catalytic subunit delta)
- PIK3CG (phosphatidylinositol-4,5-bisphosphate 3-kinase catalytic subunit gamma)
- PORCN (porcupine O-acyltransferase)
- PROM1 (prominin 1)
- PTEN (phosphatase and tensin homolog)
- PTPN11 (protein tyrosine phosphatase non-receptor type 11)
- PTPRC (protein tyrosine phosphatase receptor type C)
- PUF60 (poly(U) binding splicing factor 60)
- RASA1 (RAS p21 protein activator 1)
- REN (renin)
- RPS6 (ribosomal protein S6)
- SEC23A (SEC23 homolog A, COPII component)
- SEMA3E (semaphorin 3E)
- SERPINF1 (serpin family F member 1)
- SLC2A1 (solute carrier family 2 member 1)
- SOX18 (SRY-box transcription factor 18)
- SRD5A3 (steroid 5 alpha-reductase 3)
- TBC1D24 (TBC1 domain family member 24)
- THBS1 (thrombospondin 1)
- THY1 (Thy-1 cell surface antigen)
- TP53 (tumor protein p53)
- UBASH3B (ubiquitin associated and SH3 domain containing B)
- VEGFA (vascular endothelial growth factor A)
- VEGFC (vascular endothelial growth factor C)
- VHL (von Hippel-Lindau tumor suppressor)
- VPS51 (VPS51 subunit of GARP complex)
- WNT5A (Wnt family member 5A)

Link: https://www.disgenet.org/browser/0/1/0/C0206733
